IgE immunoglobulin complex
Homo sapiens, Gene Ontology annotations

A protein complex composed of two identical immunoglobulin heavy chains of the IgE isotype and two identical immunoglobulin light chains, held together by disulfide bonds. An IgE immunoglobulin complex may be embedded in the plasma membrane or present in the extracellular space, in mucosal areas or other tissues, or circulating in the blood or lymph.

Identifier: GO:0071742
Parent terms: is a immunoglobulin complex
Child terms with annotated genes: IgE B cell receptor complex (1)
Aspect: cellular component
Evidence codes: NAS non-traceable author statement

Genes annotated directly (6):
- IGHE (immunoglobulin heavy constant epsilon): part of, NAS PMID:2; NAS PMID:20176268
- IGLC1 (immunoglobulin lambda constant 1): part of, NAS PMID:20176268
- IGLC7 (immunoglobulin lambda constant 7): part of, NAS PMID:20176268
- IGKC (immunoglobulin kappa constant): part of, NAS PMID:20176268
- IGLC3 (immunoglobulin lambda constant 3 (Kern-Oz+ marker)): part of, NAS PMID:2
- IGLC6 (immunoglobulin lambda constant 6): part of, NAS PMID:20176268
